# Fibroblast, Lung, HPV-driven malignancy

Organism: Mus musculus
Source: CellMarker 2.0
Tissue: Lung
Condition: HPV-driven malignancy

Marker genes (1):
- αSMA: experiment (PMID 30770349)

Cell Ontology: CL:0000057
Papers: ATR inhibition potentiates the radiation induced inflammatory tumor microenvironment. Clinical cancer research : an official journal of the American Association for 2019 (PMID 30770349)
